intramanchette transport
Rattus norvegicus, Gene Ontology annotations

The movement of vesicles and protein complexes carried out by molecular motors, kinesins and dynein, along the microtubule tracks within the manchette and by myosin along actin filaments.

Identifier: GO:1990953
Parent terms: is a protein-containing complex localization; is a protein transport along microtubule; part of spermatid development
Aspect: biological process
Evidence codes: IEA electronic annotation; ISO sequence orthology

Genes annotated directly (2):
- Cep131 (centrosomal protein 131): acts upstream of or within, ISO
- Spag17 (sperm associated antigen 17): involved in, IEA; ISO
